# semaphorin receptor binding (GO:0030215)

Organism: Danio rerio
Source: FishEnrichr library GO Molecular Function 2018
Set type: genes annotated to a Gene Ontology molecular function

Genes (30):
sema3aa, sema3ab, sema3b, sema3c, sema3d, sema3e, sema3fa, sema3fb, sema3g, sema3ga, sema3gb, sema3h, sema4ab, sema4ba, sema4bb, sema4c, sema4d, sema4e, sema4ga, sema4gb, sema5a, sema5ba, sema5bb, sema6bb, sema6cb,
sema6d, sema7a, si:ch211-113g11, si:ch211-129c21, si:dkey-49n23
